camera-type eye morphogenesis
Mus musculus, Gene Ontology annotations

The process in which the anatomical structures of the eye are generated and organized. The camera-type eye is an organ of sight that receives light through an aperture and focuses it through a lens, projecting it on a photoreceptor field.

Identifier: GO:0048593
Synonyms: camera-style eye morphogenesis
Parent terms: is a eye morphogenesis; part of camera-type eye development
Child terms with annotated genes: lens morphogenesis in camera-type eye (29); establishment of epithelial cell apical/basal polarity involved in camera-type eye morphogenesis (1); embryonic camera-type eye morphogenesis (28); post-embryonic camera-type eye morphogenesis (6); retina morphogenesis in camera-type eye (86); iris morphogenesis (7); ciliary body morphogenesis (5)
Aspect: biological process
Evidence codes: IBA biological aspect of ancestor; IEA electronic annotation; IGI genetic interaction; IMP mutant phenotype; ISO sequence orthology; ISS sequence or structural similarity; TAS traceable author statement

Genes annotated directly (29):
- Vhl (von Hippel-Lindau tumor suppressor): acts upstream of or within, IGI with Hif1a PMID:22627278; IMP PMID:22627278
- Ephb1 (Eph receptor B1): acts upstream of or within, IMP PMID:12971893 | involved in, IEA
- Bmp4 (bone morphogenetic protein 4): acts upstream of or within, IMP PMID:9268572
- Ephb2 (Eph receptor B2): acts upstream of or within, IMP PMID:12971893 | involved in, IEA
- Yy1 (YY1 transcription factor): acts upstream of or within, IGI with Ring1 PMID:16624538
- Col8a1 (collagen, type VIII, alpha 1): acts upstream of or within, IGI with Col8a2 PMID:16051690
- Ift122 (intraflagellar transport 122): involved in, IMP PMID:19000668; IEA
- Tenm3 (teneurin transmembrane protein 3): involved in, ISO
- Gdf11 (growth differentiation factor 11): acts upstream of or within, IMP PMID:15976303
- Grcc10 (gene rich cluster, C10 gene): involved in, IEA; ISO
- Col8a2 (collagen, type VIII, alpha 2): acts upstream of or within, IGI with Col8a1 PMID:16051690
- Scrib (scribbled planar cell polarity): involved in, TAS PMID:26114487
- Ski (ski proto-oncogene): acts upstream of or within, IMP PMID:17003410
- Vegfa (vascular endothelial growth factor A): acts upstream of or within, IMP PMID:16251428
- Nf1 (neurofibromin 1): acts upstream of or within, IMP PMID:7926784
- Bmp7 (bone morphogenetic protein 7): acts upstream of or within, IMP PMID:16154126; IMP PMID:16854970
- Sox11 (SRY (sex determining region Y)-box 11): involved in, IBA
- Shroom2 (shroom family member 2): involved in, ISS PMID:16987870
- Sox12 (SRY (sex determining region Y)-box 12): involved in, IBA
- Mfn2 (mitofusin 2): acts upstream of or within, IMP PMID:16104381
- Aqp1 (aquaporin 1): acts upstream of or within, IMP PMID:11891232
- Ring1 (ring finger protein 1): acts upstream of or within, IGI with Yy1 PMID:16624538
- Hif1a (hypoxia inducible factor 1, alpha subunit): acts upstream of or within, IGI with Vhl PMID:22627278
- Fat1 (FAT atypical cadherin 1): involved in, IMP PMID:26114487
- Adamts9 (ADAM metallopeptidase with thrombospondin type 1 motif 9): acts upstream of or within, IMP PMID:27687499
- Nectin1 (nectin cell adhesion molecule 1): acts upstream of or within, IMP PMID:15728677
- Aqp5 (aquaporin 5): acts upstream of or within, IMP PMID:11891232
- Sox4 (SRY (sex determining region Y)-box 4): involved in, IBA
- Gli3 (GLI-Kruppel family member GLI3): acts upstream of or within, IMP PMID:8387379

Further genes annotated to more specific terms (132):
- Abi2 (abl interactor 2)
- Ahi1 (Abelson helper integration site 1)
- Aldh1a1 (aldehyde dehydrogenase family 1, subfamily A1)
- Aldh1a3 (aldehyde dehydrogenase family 1, subfamily A3)
- Alms1 (ALMS1, centrosome and basal body associated)
- Arid1a (AT-rich interaction domain 1A)
- Arl6 (ADP-ribosylation factor-like 6)
- Atf4 (activating transcription factor 4)
- Atp8a2 (ATPase, aminophospholipid transporter-like, class I, type 8A, member 2)
- Bak1 (BCL2-antagonist/killer 1)
- Bax (BCL2-associated X protein)
- Bbs10 (Bardet-Biedl syndrome 10)
- Bbs4 (Bardet-Biedl syndrome 4)
- Bcar3 (breast cancer anti-estrogen resistance 3)
- Bhlhe22 (basic helix-loop-helix family, member e22)
- Bhlhe23 (basic helix-loop-helix family, member e23)
- Cabp4 (calcium binding protein 4)
- Calb1 (calbindin 1)
- Casz1 (castor zinc finger 1)
- Ccdc66 (coiled-coil domain containing 66)
- Cdon (cell adhesion associated, oncogene regulated)
- Cfh (complement component factor h)
- Cited2 (Cbp/p300-interacting transactivator, with Glu/Asp-rich carboxy-terminal domain, 2)
- Cnga3 (cyclic nucleotide gated channel alpha 3)
- Crb1 (crumbs family member 1, photoreceptor morphogenesis associated)
- Crb2 (crumbs family member 2)
- Cryaa (crystallin, alpha A)
- Crygb (crystallin, gamma B)
- Ctnnb1 (catenin beta 1)
- Dio3 (deiodinase, iodothyronine type III)
- Dll1 (delta like canonical Notch ligand 1)
- Dscam (DS cell adhesion molecule)
- Epha2 (Eph receptor A2)
- Fat3 (FAT atypical cadherin 3)
- Fgfr3 (fibroblast growth factor receptor 3)
- Fjx1 (four jointed box 1)
- Flt1 (FMS-like tyrosine kinase 1)
- Foxe3 (forkhead box E3)
- Foxf2 (forkhead box F2)
- Foxn4 (forkhead box N4)
- Frs2 (fibroblast growth factor receptor substrate 2)
- Fzd5 (frizzled class receptor 5)
- Gnat1 (G protein subunit alpha transducin 1)
- Gnat2 (G protein subunit alpha transducin 2)
- Grk1 (G protein-coupled receptor kinase 1)
- Hcn1 (hyperpolarization activated cyclic nucleotide gated potassium channel 1)
- Hipk1 (homeodomain interacting protein kinase 1)
- Hipk2 (homeodomain interacting protein kinase 2)
- Hmgn1 (high mobility group nucleosomal binding domain 1)
- Ihh (Indian hedgehog)
- Ikzf1 (IKAROS family zinc finger 1)
- Impg2 (interphotoreceptor matrix proteoglycan 2)
- Irx5 (Iroquois homeobox 5)
- Irx6 (Iroquois homeobox 6)
- Jag1 (jagged 1)
- Kdm2b (lysine (K)-specific demethylase 2B)
- Kdr (kinase insert domain protein receptor)
- Large1 (LARGE xylosyl- and glucuronyltransferase 1)
- Lctl (lactase-like)
- Lhx1 (LIM homeobox protein 1)
- Lrp5 (low density lipoprotein receptor-related protein 5)
- Lrp6 (low density lipoprotein receptor-related protein 6)
- Man2a1 (mannosidase 2, alpha 1)
- Megf11 (multiple EGF-like-domains 11)
- Meis1 (Meis homeobox 1)
- Mfsd2a (MFSD2 lysolipid transporter A, lysophospholipid)
- Mir124a-1 (microRNA 124a-1)
- Mir124a-2 (microRNA 124a-2)
- Mir182 (microRNA 182)
- Mir183 (microRNA 183)
- Mir23a (microRNA 23a)
- Mir96 (microRNA 96)
- Mllt11 (myeloid/lymphoid or mixed-lineage leukemia; translocated to, 11)
- Naglu (alpha-N-acetylglucosaminidase (Sanfilippo disease IIIB))
- Ndp (Norrie disease (pseudoglioma) (human))
- Nectin3 (nectin cell adhesion molecule 3)
- Notch2 (notch 2)
- Nrl (neural retina leucine zipper gene)
- Ntrk2 (neurotrophic tyrosine kinase, receptor, type 2)
- Pax2 (paired box 2)
- Pax6 (paired box 6)
- Pde6c (phosphodiesterase 6C, cGMP specific, cone, alpha prime)
- Phactr4 (phosphatase and actin regulator 4)
- Pitx2 (paired-like homeodomain transcription factor 2)
- Pitx3 (paired-like homeodomain transcription factor 3)
- Pou2f1 (POU domain, class 2, transcription factor 1)
- Prdm1 (PR domain containing 1, with ZNF domain)
- Prom1 (prominin 1)
- Prox1 (prospero homeobox 1)
- Prox2 (prospero homeobox 2)
- Ptf1a (pancreas specific transcription factor, 1a)
- Ptn (pleiotrophin)
- Ptprm (protein tyrosine phosphatase receptor type M)
- Rbp4 (retinol binding protein 4, plasma)
- Rdh13 (retinol dehydrogenase 13 (all-trans and 9-cis))
- Rho (rhodopsin)
- Rom1 (rod outer segment membrane protein 1)
- Rorb (RAR-related orphan receptor beta)
- Rp1 (retinitis pigmentosa 1 (human))
- Rpe65 (retinal pigment epithelium 65)
- Rpgr (retinitis pigmentosa GTPase regulator)
- Rs1 (retinoschisis (X-linked, juvenile) 1 (human))
- Samd11 (sterile alpha motif domain containing 11)
- Samd7 (sterile alpha motif domain containing 7)
- Sdk1 (sidekick cell adhesion molecule 1)
- Sdk2 (sidekick cell adhesion molecule 2)
- Six3 (sine oculis-related homeobox 3)
- Slc1a1 (solute carrier family 1 (neuronal/epithelial high affinity glutamate transporter, system Xag), member 1)
- Slc4a7 (solute carrier family 4, sodium bicarbonate cotransporter, member 7)
- Sox1 (SRY (sex determining region Y)-box 1)
- Sox2 (SRY (sex determining region Y)-box 2)
- Sox8 (SRY (sex determining region Y)-box 8)
- Sox9 (SRY (sex determining region Y)-box 9)
- Sp1 (trans-acting transcription factor 1)
- Sp3 (trans-acting transcription factor 3)
- Stra6 (stimulated by retinoic acid gene 6)
- Tbc1d20 (TBC1 domain family, member 20)
- Tbx2 (T-box 2)
- Tdrd7 (tudor domain containing 7)
- Tfap2a (transcription factor AP-2, alpha)
- Tfap2b (transcription factor AP-2 beta)
- Th (tyrosine hydroxylase)
- Thy1 (thymus cell antigen 1, theta)
- Trpm1 (transient receptor potential cation channel, subfamily M, member 1)
- Tsku (tsukushi, small leucine rich proteoglycan)
- Tspan12 (tetraspanin 12)
- Ttc8 (tetratricopeptide repeat domain 8)
- Twist1 (twist basic helix-loop-helix transcription factor 1)
- Vsx1 (visual system homeobox 1)
- Vsx2 (visual system homeobox 2)
- Zeb1 (zinc finger E-box binding homeobox 1)
- Zhx2 (zinc fingers and homeoboxes 2)
